GOBP_CAMERA_TYPE_EYE_MORPHOGENESIS
Homo sapiens, MSigDB 2026.2.Hs, GO biological process

camera-type eye morphogenesis

Exact source: GO:0048593

Members (73):
ABI2 ATF4 ATP8A2 BBS4 C12orf57 CALB1 CRB1 CRB2 DLL1 DSCAM EFNA5 EPHA2 FOXE3 FOXF2 FOXN4 FZD5 HIPK1 HIPK2 IFT122 KDM2B LCTL LHX1 LRP5 MEGF11 MFSD2A
NF1 NRL PAX2 PAX6 PHACTR4 PITX2 PITX3 PROM1 PROX1 PROX2 PTF1A PTPRM RBP4 RDH13 RORB RP1 RS1 SAMD11 SAMD7 SDK1 SDK2 SHROOM2 SIX3 SKI SOX11
SOX12 SOX4 SOX8 SOX9 STRA6 TBX2 TDRD7 TENM3 TFAP2A TFAP2B TH THY1 TOPORS TSKU TSPAN12 TWIST1 VEGFA WNT16 WNT2 WNT2B WNT5A WNT9A ZHX2
